negative regulation of autophagy
Drosophila melanogaster, Gene Ontology annotations

Any process that stops, prevents, or reduces the frequency, rate or extent of autophagy. Autophagy is the process in which cells digest parts of their own cytoplasm.

Identifier: GO:0010507
Parent terms: is a negative regulation of catabolic process; is a regulation of autophagy
Regulates: negatively regulates autophagy
Child terms with annotated genes: negative regulation of macroautophagy (15); negative regulation of autophagy of mitochondrion (2)
Aspect: biological process
Evidence codes: IBA biological aspect of ancestor; IDA direct assay; IEA electronic annotation; IMP mutant phenotype

Genes annotated directly (14):
- mTor (mechanistic Target of rapamycin): involved in, IEA
- wcy (wacky): involved in, IMP PMID:26812014
- BI-1 (Bax Inhibitor-1): involved in, IMP PMID:21926971
- Sec61beta (Sec61 beta subunit): involved in, IMP PMID:19562034
- Sec61alpha (Sec61 alpha subunit): involved in, IMP PMID:19562034
- daw (dawdle): involved in, IMP PMID:24244197
- Smox (Smad on X): involved in, IMP PMID:24244197
- mio (missing oocyte): involved in, IMP PMID:25512509
- Nup44A (Nucleoporin at 44A): involved in, IMP PMID:25512509
- Sec61gamma (Sec61 gamma subunit): involved in, IMP PMID:19562034
- Fkbp39 (FK506-binding protein 39kD): involved in, IMP PMID:17363962
- Rheb (Ras homolog enriched in brain): involved in, IMP PMID:24265594
- babo (baboon): involved in, IMP PMID:24244197
- sesB (stress-sensitive B): involved in, IDA PMID:24862573

Genes annotated directly: involved in, IBA (5):
RagA-B, CG5026, CG12384, Tctp, RagC-D

Further genes annotated to more specific terms (12):
aux Bruce ifc InR mask nonC Rab39 Raf Ras85D rl scny Usp30
